Organism: Homo sapiens
Source: Enrichr library Orphanet Augmented 2021
Set type: genes associated with a disease
Resource: http://www.orphadata.org/

Genes (101):
ZNF451, DDHD2, RALGAPA1, USP33, CARF, AP3M2, CLASP1, PCM1, MIGA1, PEX1, MYCBP2, USP47, KIDINS220, SLC25A36, ATG2B, DCUN1D4, CLASP2, MARCHF6, DNM1L, NEK1, NKTR, ZNF84, KIF3A, BLTP1, SENP6,
ZSCAN30, ANKRD26, UBR3, SHPRH, TASOR, HOOK3, NSD3, YTHDC2, CCP110, SNAPC3, IFT80, RC3H2, ANKRD36, TMEM245, PCNX4, CHD9, HACE1, NR2C2, HP1BP3, ZKSCAN8, MYO9A, CEP290, ZNF37BP, CEP97, LRRC7,
MTR, ASH1L, TTC21B, HERC1, RABEP1, CAND1, TNKS, ZDHHC17, REV3L, SECISBP2L, ZYG11B, PREPL, PAFAH1B1, ZNF621, MATR3, MACF1, MIB1, KATNAL1, GNPDA2, RAB11FIP2, EFCAB7, BRWD1, DMTF1, TTBK2, ARIH1,
EPS15, DZIP3, PJA2, USP45, BDP1, TTC3, KCNIP4, UBR1, USP34, MKLN1, PTBP2, AKAP11, NAPB, LANCL1, MON2, RUFY2, ICA1L, TAOK1, BBS2, RUFY3, FTO, SKIC3, USP24, ABI2, SCAI,
DPP8

Gene list: Autosomal recessive spastic paraplegia type 54 ORPHA:320380
